Drugs and their targets in the Therapeutic Target Database (DSigDB)
Organism: Homo sapiens
Each line gives the genes, then the name.

inhibitor of CYP3A4 -> 1-Hydroxymidazolam
inhibitor of CYP3A4 -> Cubebin
inhibitor of CYP3A4 -> (-)-cubebinin
inhibitor of CYP3A4 -> geranylcoumarin
inhibitor of CYP3A4 -> CHEMBL482233
inhibitor of CYP3A4 -> 2-fluoro-5-(3-methylthiophen-2-yl)pyridine
inhibitor of CYP3A4 -> alpha-methylcubebin
inhibitor of CYP3A4; drug s of CYP3A4 -> clotrimazole
inhibitor of CYP3A4 -> ethoxyclusin
inhibitor of CYP3A4 -> Tiliroside
inhibitor of CYP3A4 -> UNII-37IS6K16XE
inhibitor of CYP3A4 -> Jatrorrhizine
inhibitor of CYP3A4 -> DIETHOXYFLOURESCEIN
inhibitor of CYP3A4 -> CHEMBL564408
inhibitor of CYP3A4 -> Pyridine, 3-[5-(1,3-dithiolan-2-yl)-2-furanyl]-
inhibitor of CYP3A4 -> CHEMBL1170373
inhibitor of CYP3A4 -> (-)-cubebininolide
inhibitor of CYP3A4 -> 3-(3-methylthiophen-2-yl)pyridine
inhibitor of CYP3A4 -> 1-Acetoxylycorine
inhibitor of CYP3A4 -> (-)-clusin
inhibitor of CYP3A4 -> Palmatine
inhibitor of CYP3A4 -> CHEMBL178534
inhibitor of CYP3A4 -> 2-PROPYN-1-AMINE, 3-(3-PYRIDINYL)-
inhibitor of CYP3A4, CYP11B1 -> CHEMBL447591
inhibitor of CYP3A4, CYP11B1 -> CHEMBL462093
inhibitor of CYP3A4, CYP11B1 -> CHEMBL500394
inhibitor of CYP3A4, CYP11B1 -> CHEMBL493082
inhibitor of CYP3A4, CYP2D6 -> CHEMBL115876
inhibitor of CYP3A4, CYP2D6 -> CHEMBL113018
inhibitor of CYP3A4, CYP2D6 -> Dihydrocubebin
inhibitor of CYP3A4, CYP2D6 -> 1-aminobenzotriazole
inhibitor of CYP3A4, CYP2D6 -> CHEMBL179529
inhibitor of CYP3A4, CYP2D6 -> CHEMBL113227
inhibitor of CYP3A4, CYP2D6 -> CHEMBL112532
inhibitor of CYP3A4, CYP2D6 -> CHEMBL112592
inhibitor of CYP3A4, CYP2D6 -> CHEMBL262968
inhibitor of CYP3A4, CYP2D6 -> 2-Furanmethanethiol, 5-(3-pyridinyl)-
inhibitor of CYP51A1; drug s of CYP51A1 -> fluconazole
inhibitor of CYP51A1; drug s of CYP51A1 -> HMS3373B19
inhibitor of CYP51A1; drug s of CYP51A1 -> Noxafil
